# primary piRNA processing

Organism: Canis lupus familiaris
Source: Gene Ontology annotations
Aspect: biological process
Evidence codes: IBA biological aspect of ancestor

The process involved in converting precursor piRNAs into non-overlapping, contiguous primary piRNAs (approximately 24-30-nt piRNAs with a preference for a 5' uridine (U) via the endonucleolytic activity of cytosolic PIWI. This may include pre-piRNA maturation of 3' ends by trimming and 2'-O-methylation.

Genes annotated directly (1):
- TDRD12 (tudor domain containing 12): involved in, IBA

Identifier: GO:0140990
Parent terms: is a piRNA processing
